Organism: Mus musculus
Source: MSigDB 2026.2.Mm, GO biological process

Members (530):
Epo, Slc1a2, Grk2, Gpr39, Zdhhc7, Cnksr3, Tcaf1, Kcnc1, Fxyd4, Ptpn22, Pla2g6, C3, Ahr, Trpc3, C1qtnf2, Psmd1, Mcub, Trpc6, Dhrs7c, Akap6, Fhl1, Nos1, Il13, Cd4, Kcnmb1,
Adrb2, Lrrc38, Snca, Pim1, Osr1, Selenon, Fabp5, Trpc1, Slc34a1, Gper1, Gria1, Map3k7, Adipoq, Erbb3, Stxbp4, Grin2c, Rhoq, Drd1, Lime1, Wwp2, Cldn3, Cacna1d, Cfl1, Psmc3, Agt,
Hamp2, Lrrc26, Dlg1, Asph, Xcl1, Asic2, Kcne3, Tgfb2, F2, Arln, Gsto1, Cacnb3, Nherf2, Ace2, Sumo1, Lyn, Fyn, Psmc5, Slc30a1, Aoc3, Upk3b, Itgb3, Enpp1, Acsl1, Bpifa5,
Fcrl5, Prkce, Arhgef11, Adam22, Atpsckmt, Kcnip3, Mtnr1b, Cacnb1, Psmd11, Rasa1, Slc18a2, Cxcl9, Cacnb2, Cav3, F2r, G6pdx, Cers1, Ednra, Drd3, Ffar1, Strit1, Kel, Slc43a1, Dmxl2, Prkg1,
Prkcd, Trib3, Arg1, Kcnj11, Cacng5, Fgf15, Ctss, Fbxo11, Stim2, Itln1, Yes1, Tmc1, Rapgef3, Kcne5, Clip3, Nedd4, C2cd5, Opn3, Bak1, Cav1, Sorbs1, Gsg1l, Ryr2, Ahi1, Ifng,
Kcnq1, Ikbkb, Kcnj1, Cttnbp2nl, Sh2b2, Htr3a, Osbpl8, Psen2, Tesc, Ehd3, Aspscr1, Psmc1, Ptger4, Fgf12, Ptpn6, Insr, Stxbp3, Nek4, Mettl21c, Nedd4l, Erfe, Esr1, Calca, Vamp2, C1qtnf12,
Adrm1, Pde4d, Dnm2, Ptpn3, Cartpt, Slc31a2, Rasgrf2, Oprk1, Oaz2, Ffar4, Repin1, Slc26a4, Plcg2, Slc17a8, Cacng6, Gpc3, Cacna1a, Tmc2, Stac3, Kcne1, Pid1, Ace, Slc8a1, Ppp3cc, Tmem38a,
Cacna1f, Pink1, Oprm1, Myc, Fmr1, Ngf, Crh, Met, Ptpn11, Tlr9, Ms4a1, Casq2, Adipor2, Oprl1, Rangrf, Atp1b1, Prkd1, Akt1, Jph3, Scn10a, Agtr1a, Atp1b2, Rnasel, Rasgrf1, Gm28040,
Slc6a4, Dapk1, Smim43, Gnb2, Amigo1, Lrrc52, Psmd12, Prkci, Pkd2, Npsr1, Rgs9, Tgfb1, P2rx7, Psmc2, Aplnr, Akt2, Pou4f2, Trpv1, Coro1a, Edn3, Grin2b, Slmap, Psmc6, Dpp6, Calm2,
Atp7a, Lcn2, Cx3cl1, Fxyd1, Arl6ip5, Dlg4, Rps6kb1, Kcnab2, Diaph1, S100a1, Atp1a2, Cacng1, Scn5a, Chd7, Chp1, Gip, Kcnk3, Ptger2, Atp2b4, Car2, F2rl3, Sco1, Pln, Rgn, Fgf14,
Ubash3b, Grin1, Azin1, Coa8, Calml3, Hk1, Ms4a2, Pirt, Kiss1r, Mrln, Bmp4, Rgs4, Cd63, Slc25a27, Cacng4, Prss8, Reln, Sphk2, Ppp3cb, Stim1, Fxyd3, Kcnip1, Bpifa1, Psmd7, Gsk3a,
Dpp10, Cbarp, Prrt1, Camk2d, Ptger3, Pdpk1, Fkbp1a, Nr3c2, Adrb1, Kcnip4, Ano6, Snta1, Fxyd5, Jsrp1, Lep, Atg5, Crbn, Ppp3ca, G6pd2, Cacna2d1, Ntsr1, Ocln, Ctnnd1, Ubqln1, Grb10,
Kcnab1, Il4, Kcnab3, P2rx5, Flna, Tmem38b, Per2, Atp4a, Slc36a2, Lmbrd1, Plcg1, Hamp, Lgi1, Rem1, Nol3, Kcnn2, Mfn2, Cacng2, Vmp1, Ptafr, Cnih2, Kcnk16, Commd1, Fgf13, Psmd14,
Fkbp1b, Kcnh2, Nfe2l2, Stimate, Erln, Ptgdr2, Braf, Stac2, Slc26a6, Grin2a, Fxyd7, Pde4b, Pea15a, Kcnc2, Akap5, Kcng1, Rap1a, Pik3cg, Wnk1, Kcng3, Gimap3, Cacng8, Mink1, Klf15, Kcng4,
Psmd3, Cracr2a, Sln, Thy1, Il1b, Cacna1c, Stom, Afg3l2, Calhm1, Ywhae, Calm3, Cxcr3, Shisa9, Kif5b, Mmp9, Arf1, Ptk2b, Ank3, Taco1, Kcnj2, Prnp, Pth, Cyba, Uchl5, Ank2,
Oaz3, Sirt6, Vdr, Hrc, Slc43a2, Erbb4, Chrna4, Gpr35, Arl6ip1, Crebl2, Lrrc55, Psmd8, Psmc4, Mapk14, Ins1, Nlgn1, Pik3c2a, Irs1, Kcnip2, Ywhaq, Atp4b, Stk39, Ucp2, Alox5, Snap25,
Htr3b, Spg7, Wnk2, Cacng3, Acsl6, Myo5a, Kcna1, Agrn, Capn3, Cltrn, Fgf21, Grin2d, Fxyd2, Atp1b3, Gopc, Gjc2, Crhbp, P2rx1, Ubr3, Clcn2, Itgb1, Kcns1, Cnih3, Tert, Azin2,
Nr4a3, Bdkrb1, Ppp3r1, Wnk4, Tmbim6, Pten, Pml, Nherf1, Bcl2, Thbs1, Pcsk9, Abl1, Hpca, Prkca, Oaz1, Cemip, Calm1, Edn1, P2ry6, Cxcl10, Nlgn3, Bin1, Arc, Irs2, Rph3a,
Nipsnap2, Slc7a5, Stac, Gstm7, P2rx4, Slc25a23, Iscu, Sestd1, Psmd13, Arg2, Hcn1, Cab39, Slc26a9, Hk2, Prkcb, Kcne2, Kcns2, Sri, Appl1, Inpp5k, Zfas1, Capn10, Snx27, Ak1, Wnk3,
Ostn, Cacnb4, Adcyap1r1, Clec4b1, Ppargc1a, Bax, Mef2a, Cd19, Tspan13, Scn1b, Tnf, Septin2, Tcirg1, Phb2, Rgs7, Abcc9, Park7, Appl2, Gimap5, Tmem168, Ppp3r2, Psen1, Dmd, Ins2, Mtor,
Plp1, Grip1, Slc25a4, Cacng7, Ptprm, Lhcgr, Kcnrg, Heph, Slc26a5, Ager, Akap7, Rgs2, Igf1, Grm6, Casq1, Gh, Slc9a6, Trdn, Fxyd6, Nppa, Acsl5, Kcnn4, Rtn2, Grk6, Dysf,
Vdac1, Oga, Atp2a1, Psmd2, Cabp1

Gene list: GOBP_REGULATION_OF_TRANSMEMBRANE_TRANSPORT
regulation of transmembrane transport
Exact source: GO:0034762
